Kinase: SCYL1 (SCY1 like pseudokinase 1)
Species: Homo sapiens
Database: KEA3, Cheng.PPI library
Content: binding partners compiled by Cheng and colleagues

Interacting proteins (5):
GORAB, CDC25A, CHD1L, CD93, COIL
